Organism: Homo sapiens
Source: Human Phenotype Ontology gene annotations

Genes with this phenotype in their diseases (1):
- HSPG2 (heparan sulfate proteoglycan 2): Schwartz-Jampel syndrome type 1 (OMIM:255800)

Phenotype: Anterior bowing of long bones
An abnormal anterior curvature of a long bone.
Identifier: HP:0006473
Parent terms: is a Bowing of the long bones
